# negative regulation of isopentenyl diphosphate biosynthetic process, mevalonate pathway

Organism: Candida albicans SC5314
Source: Gene Ontology annotations
Aspect: biological process
Evidence codes: IEA electronic annotation

Any process that stops, prevents or reduces the frequency, rate or extent of isopentenyl diphosphate biosynthetic process, mevalonate pathway.

Genes annotated directly (1):
- SIT4 (type 2A-related serine/threonine-protein phosphatase): acts upstream of or within, IEA

Identifier: GO:2001211
Synonyms: negative regulation of Ac-MVA pathway; negative regulation of acetate-mevalonate pathway; negative regulation of isopentenyl diphosphate anabolism, mevalonate pathway; negative regulation of isopentenyl diphosphate formation, mevalonate pathway; negative regulation of isopentenyl diphosphate synthesis, mevalonate pathway
Parent terms: is a negative regulation of nucleobase-containing compound metabolic process; is a negative regulation of small molecule metabolic process; is a negative regulation of phospholipid biosynthetic process; is a regulation of isopentenyl diphosphate biosynthetic process, mevalonate pathway
Regulates: negatively regulates isopentenyl diphosphate biosynthetic process, mevalonate pathway
